# Leber Optic Atrophy, Susceptibility To

Organism: Homo sapiens
Source: Rat Genome Database disease ontology annotations
Evidence codes: IAGP association of genotype and phenotype

Genes annotated directly (1):
- PRICKLE3 (prickle planar cell polarity protein 3): IAGP from OMIM

Identifier: DOID:9004196
Synonyms: LEBER HEREDITARY OPTIC NEUROPATHY, MODIFIER OF; LHON, modifier of; LOAS
Parent terms: is a Leber hereditary optic neuropathy
